microRNA: gga-miR-1735
Species: Gallus gallus
Database: miRDB v6.0
Method: targets predicted by MirTarget, scored from 50 to 100; a score above 80 is most likely real

Predicted targets, score 80 to 90 (19):
CD44 CDK14 CFL2 CPM DDX41 ENO2 EPHA8 FEM1A HRH2 IGDCC3 KDM4B LAPTM4B PCP4 SCAF8 SOX5 TP53INP2 TSHZ3 VIT VSTM5

Predicted targets, score 90 to 100 (2):
- CDR2 (cerebellar degeneration related protein 2)
- NRXN1 (neurexin 1)

Transcript models since retired from RefSeq, score 80 or more (3):
XM_015281965, XM_015283727, XM_015300048
